# Carcinoma, Adrenocortical

Organism: Homo sapiens
Source: miEAA, HMDD precursor

microRNAs (67):
hsa-mir-16-2, hsa-mir-192, hsa-mir-424, hsa-mir-210, hsa-mir-449a, hsa-mir-301b, hsa-mir-126, hsa-mir-15b, hsa-mir-449b, hsa-mir-376b, hsa-let-7b, hsa-mir-196a-2, hsa-mir-200b, hsa-mir-135a-2, hsa-mir-1-2, hsa-mir-375, hsa-mir-125b-1, hsa-mir-483, hsa-mir-200c, hsa-mir-195, hsa-mir-34a, hsa-mir-376c, hsa-mir-222, hsa-mir-484, hsa-let-7a-2,
hsa-let-7a-3, hsa-mir-133a-1, hsa-mir-205, hsa-mir-7-2, hsa-mir-145, hsa-mir-137, hsa-mir-497, hsa-mir-23b, hsa-mir-16-1, hsa-mir-130a, hsa-mir-143, hsa-mir-146a, hsa-mir-7-1, hsa-let-7d, hsa-mir-28, hsa-mir-212, hsa-mir-139, hsa-mir-21, hsa-mir-100, hsa-mir-335, hsa-mir-1-1, hsa-mir-203a, hsa-mir-148a, hsa-let-7c, hsa-let-7a-1,
hsa-mir-194-2, hsa-mir-7-3, hsa-mir-125b-2, hsa-mir-133a-2, hsa-mir-675, hsa-mir-376a-2, hsa-mir-301a, hsa-mir-106b, hsa-mir-30a, hsa-mir-155, hsa-mir-17, hsa-mir-194-1, hsa-mir-132, hsa-mir-135a-1, hsa-mir-376a-1, hsa-mir-491, hsa-mir-196a-1
